Organism: Homo sapiens
Source: Enrichr library Rummagene signatures
Set type: gene sets mined from supplementary tables of open-access papers
Resource: https://rummagene.com/

Labelled up (419):
AACS, ABCA7, ACACB, ACAT2, ACOT11, ACP3, ADAMTS15, AKAP12, AKR1C1, AKR1C2, AKR1C3, AKR1C4, ALDH3B1, ALDOC, ANLN, ANO8, ANPEP, APCDD1, APOBEC3B, APOBEC3D, APOBEC3F, APOBEC3G, APOBEC3H, AQP3, ARHGAP11A,
ASF1B, ASL, ASPM, ATP8B3, AURKB, BCL2L12, BIRC5, BLM, BORA, BRCA1, BRIP1, BUB1, BUB1B, C1QTNF2, C1RL, CALHM2, CALM2, CAMK1G, CARHSP1, CBR3, CCBE1, CCDC18, CCNA2, CCNB1, CCNB2,
CCNF, CDA, CDC20, CDC25A, CDC25B, CDC25C, CDC45, CDC6, CDCA2, CDCA3, CDCA4, CDCA5, CDCA7L, CDCA8, CDK1, CDK2, CDKN2C, CDKN3, CDT1, CEND1, CENPA, CENPE, CENPF, CENPH, CENPI,
CENPK, CENPM, CENPO, CENPU, CENPW, CEP128, CEP55, CHAF1A, CHAF1B, CHTF18, CIP2A, CIT, CKAP2, CKAP2L, CKB, CKS1B, CKS2, CLPB, CLSPN, CNKSR3, COLEC12, CORO1A, CPNE1, CPZ, CSMD2,
CUL7, DBNDD1, DBP, DCPS, DDIAS, DDX39A, DEPDC1, DEPDC1B, DHCR24, DHCR7, DHFR, DHFR2, DIAPH3, DLGAP5, DNMT1, DPYSL3, DTL, DYNC2I2, E2F1, E2F2, E2F8, EBP, EMC9, EME1, ENPP1,
EPOR, ERCC6L, ESCO2, ESPL1, EXO1, EZH2, FABP3, FABP5, FABP5P3, FADS1, FADS2, FANCA, FANCD2, FANCE, FANCG, FANCI, FASN, FAXDC2, FBLN7, FBXO5, FEN1, FGFR4, FLOT2, FOXM1, FUS,
GALNT16, GAS2L3, GBP1, GBP2, GBP3, GEM, GINS1, GINS2, GINS3, GINS4, GLYCTK, GMNN, GPR173, GPR85, GPRC5B, GPSM2, GTSE1, H1-4, H2AX, H2AZ1, HASPIN, HAUS4, HAUS8, HCFC1R1, HELLS,
HJURP, HMGB2, HMGB3, HMMR, HOPX, IFIT1, IFIT1B, IL17RE, INCENP, INPP5J, INSIG1, IQGAP3, ISG20, ITPR3, IVNS1ABP, JPT1, KCNF1, KIF11, KIF14, KIF15, KIF18A, KIF18B, KIF20A, KIF20B, KIF22,
KIF23, KIF24, KIF2C, KIF4A, KIF4B, KIFC1, KNL1, KNSTRN, KNTC1, KPNA2, LDHD, LDLR, LIG1, LMNB1, LMNB2, LRRC17, LRRC20, LSS, LXN, MACROD1, MAD2L1, MAMSTR, MAN1C1, MAOB, MAP2K6,
MAP3K8, MASTL, MCM10, MCM2, MCM3, MCM4, MCM5, MCM7, MCUB, MELK, MKI67, MND1, MT1X, MT2A, MTFR2, MVK, MXD3, MYBL2, NACAD, NAGLU, NCAPD2, NCAPD3, NCAPG, NCAPG2, NCAPH,
NDC80, NDRG4, NDUFAF3, NEK2, NEURL1B, NHERF1, NIPSNAP1, NRGN, NRIP3, NRM, NSD2, NUDT1, NUDT8, NUF2, NUSAP1, OIP5, ORC1, ORC6, PAFAH1B3, PALMD, PAQR4, PBK, PCCB, PCLAF, PDGFD,
PDK1, PEG10, PHF19, PHYHIP, PIANP, PIMREG, PKD1L2, PKMYT1, PKN3, PKP3, PLA2G2A, PLCD4, PLEKHB1, PLIN3, PLK1, PLK4, POC1A, POLA1, POLA2, POLD1, POLE, POLQ, PPFIA4, PRC1, PRELP,
PRIM1, PRR11, PRR19, PRRX2, PSD4, PSMC3IP, PSPC1, PSRC1, PTTG1, PTTG2, PTTG3P, RAB20, RAC2, RACGAP1, RAD51, RAD51AP1, RAD54L, RARRES1, RBL1, RBMX, RECQL4, REXO5, RFC2, RFC3, RIPOR2,
RMI2, RNASEH2A, RNF112, RNFT2, RPL22L1, RPS6KA1, RRM1, RRM2, RUMY1, RUMY2, RUMY3, RUMY4, S100A10, SACK1D, SAP30, SAPCD2, SCD, SCN2B, SDC1, SELENBP1, SEMA3B, SEMA4B, SERPINB1, SFRP1, SFXN2,
SGO1, SHCBP1, SHMT1, SHPK, SKA1, SKA3, SLC17A9, SLC25A10, SLC6A6, SLX1A, SLX1B, SMC2, SMC4, SNCG, SNRPA, SOCS3, SPAG5, SPC24, SPC25, SPECC1, SREBF1, SREBF2, STAR, STIL, STMN1,
SUN2, SUV39H1, SYNE2, SYTL2, TACC3, TAGLN2, TCF19, TEDC1, TEDC2, TENT5B, TICRR, TIMELESS, TIPE1, TJP2, TK1, TMEM102, TMEM35A, TMEM97, TMPO, TMSB15A, TOP2A, TPPP3, TPX2, TRAIP, TRIP13,
TROAP, TTK, TUBA1B, TUBA1C, TUBB, TYMS, UAP1L1, UBE2C, UBE2S, UBE2T, VRK1, VSIR, WDR62, WDR76, XRCC3, ZNF367, ZNF880, ZWILCH, ZWINT

Gene set: PMC9827063-mmc2.xlsx-UP-Gln0vsGln2 DOWN
Study: PMC9827063
